Gene list: spectrin
Species: Homo sapiens
Database: Harmonizome dataset GeneRIF Biological Term Annotations
Description: Membrane associated dimeric protein (240 and 220 kDa) of erythrocytes. Forms a complex with ankyrin, actin and probably other components of the membrane cytoskeleton, so that there is a mesh of proteins underlying the plasma membrane, potentially restricting the lateral mobility of integral proteins. (Gene Ontology, GO_0008091)
Set type: biological term
Association: gene-biological term associations from literature-supported statements describing functions of genes
Measurement: association by literature curation

Genes (24):
- ADD1 (adducin 1)
- ANK2 (ankyrin 2)
- CAPN2 (calpain 2)
- DMD (dystrophin)
- DNAH12 (dynein axonemal heavy chain 12)
- DST (dystonin)
- EIF3A (eukaryotic translation initiation factor 3 subunit A)
- EPB41 (erythrocyte membrane protein band 4.1)
- EPB42 (erythrocyte membrane protein band 4.2)
- ESR1 (estrogen receptor 1)
- GRM1 (glutamate metabotropic receptor 1)
- HBB (hemoglobin subunit beta)
- PLEC (plectin)
- ROCK1 (Rho associated coiled-coil containing protein kinase 1)
- SPTA1 (spectrin alpha, erythrocytic 1)
- SPTAN1 (spectrin alpha, non-erythrocytic 1)
- SPTB (spectrin beta, erythrocytic)
- SPTBN1 (spectrin beta, non-erythrocytic 1)
- SPTBN2 (spectrin beta, non-erythrocytic 2)
- SPTBN5 (spectrin beta, non-erythrocytic 5)
- SYNE1 (spectrin repeat containing nuclear envelope protein 1)
- TAF3 (TATA-box binding protein associated factor 3)
- TRPC4 (transient receptor potential cation channel subfamily C member 4)
- TTN (titin)
